Organism: Dictyostelium discoideum
Source: Gene Ontology annotations
Aspect: molecular function
Evidence codes: IDA direct assay

Genes annotated directly (1):
- DDB_G0268928 (phosphoesterase, PA-phosphatase related-family protein): enables, IDA PMID:39286488

GO term: inositol phosphoceramide synthase activity
Catalysis of the reaction: phytoceramide + inositol phosphate = inositol phosphoceramide + diacylglycerol.
Identifier: GO:0045140
Synonyms: IPC synthase activity
Parent terms: is a hexosyltransferase activity
